microRNA set: WP1259 Retinol metabolism
Species: Mus musculus
Database: miEAA, miRWalk Pathways mature

microRNAs (4):
- mmu-let-7b-5p
- mmu-miR-124-3p
- mmu-miR-467b-5p
- mmu-miR-7b-5p
